Leukotriene C4 Synthesis Deficiency
Mus musculus, PathWhiz, Enrichment Map gene sets

Identifier: PW000118
Note: members projected from human orthologs

Genes (28):
- Akr1c18 (aldo-keto reductase family 1, member C18)
- Alox12 (arachidonate 12-lipoxygenase)
- Alox12b (arachidonate 12-lipoxygenase, 12R type)
- Alox15 (arachidonate 15-lipoxygenase)
- Alox5 (arachidonate 5-lipoxygenase)
- Alox8 (arachidonate 8-lipoxygenase)
- Cbr1 (carbonyl reductase 1)
- Cyp2b10 (cytochrome P450, family 2, subfamily b, polypeptide 10)
- Cyp2c65 (cytochrome P450, family 2, subfamily c, polypeptide 65)
- Cyp2e1 (cytochrome P450, family 2, subfamily e, polypeptide 1)
- Cyp2j6 (cytochrome P450, family 2, subfamily j, polypeptide 6)
- Cyp2u1 (cytochrome P450, family 2, subfamily u, polypeptide 1)
- Cyp4a32 (cytochrome P450, family 4, subfamily a, polypeptide 32)
- Cyp4f15 (cytochrome P450, family 4, subfamily f, polypeptide 15)
- Cyp4f17 (cytochrome P450, family 4, subfamily f, polypeptide 17)
- Cyp4f18 (cytochrome P450, family 4, subfamily f, polypeptide 18)
- Ephx2 (epoxide hydrolase 2, cytoplasmic)
- Ggt1 (gamma-glutamyltransferase 1)
- Gpx1 (glutathione peroxidase 1)
- Lta4h (leukotriene A4 hydrolase)
- Ltc4s (leukotriene C4 synthase)
- Prxl2b (peroxiredoxin like 2B)
- Ptgds (prostaglandin D2 synthase (brain))
- Ptges (prostaglandin E synthase)
- Ptgis (prostaglandin I2 (prostacyclin) synthase)
- Ptgs1 (prostaglandin-endoperoxide synthase 1)
- Ptgs2 (prostaglandin-endoperoxide synthase 2)
- Tbxas1 (thromboxane A synthase 1, platelet)
